# inner CP in lateral temporal-occipital cortex

Organism: Homo sapiens
Source: Harmonizome dataset Allen Brain Atlas Prenatal Human Brain Tissue Gene Expression Profiles
Set type: tissue
Association: gene-tissue associations by differential expression of gene across tissues
Measurement: gene expression by microarray

High expression (983):
KRTAP4-6, OR10K2, FASN, NCR1, TCN1, NT5C2, DCAF4L2, SLC28A3, SOBP, TMEM43, B3GNT6, NDRG1, OR8D2, XIRP1, KIAA0513, OR1I1, ALOX15, USP43, SIGLEC17P, OR8B8, KCNQ4, MBD3L3, LINC00265, PRR35, BCS1L,
SLC49A3, MAGEA8, ZNF840P, SRGAP2C, OPTC, MCHR2-AS1, CT62, CHD3, HMX1, STUB1, CALR, EMC3-AS1, IKBKE, CARMIL3, CEP15, LINC03040, LOC649305, KLHDC2, OR5T2, ZNF555, EVX1, INTS7, STX19, PNMA1, ATXN3L,
ACKR4, SMTN, OSGIN1, NALCN, SIMC1, TRIQK, YLPM1, KLF1, PRKAR2B, PROSER3, LINC00301, TNS4, LCN8, LOC100288570, COG5, SYN2, TTLL2, BRF1, CAMKK1, KCNG4, LOC642943, C6orf120, PPID, OSTN, CDK3,
ZNF205-AS1, CA5B, TMEM140, ATXN1L, TFF1, KLK2, CSNK1G1, IL17REL, MIR205HG, SLC10A3, INF2, ZNF836, KRT8P45, SFTPB, LOC100129321, CDC42SE1, NKPD1, ZNF789, BLOC1S1, ANAPC2, PRICKLE2, ZNF883, GTF3C1, LRRC61, TEX35,
MAN1B1, RAD51AP2, C3orf49, HOXD8, TLX1NB, ZNF322, PLA2G10, PIK3IP1, GRM1, LOC100132304, GSR, LRP1, PRR13P3, DTD2, CXCR3, FERRY3, LRRC3, RBSN, OR10H3, ATG4A, ARHGAP27, ZNF175, USPL1, LRRC31, PEX10,
CLUH, TRPV3, B4GALNT1, SLC12A6, COPS2, MS4A13, PSORS1C1, PNLIP, SMOX, SHANK2, MAGI2, ZNF174, ARHGAP27P1, ZBTB45, RP1L1, RNPEPL1, LRRC8D, NECAB1, EIF2A, PTPN4, OR8G2P, TXNL1, ATXN7L1, PRSS42P, CYP2B7P,
ZNF184, MTMR1, CFAP46, EFR3B, OR4C45, BTBD1, SPATS1, EDEM3, BACH2, CCT4, SERPINA10, BHLHA15, ZNF649, YPEL5, CDH16, TMCC1, KCNQ5, ZNF354A, CHST15, RPL9, MEX3C, TXNL4B, RBM44, ATP6V0E2-AS1, KLF8,
TXNRD2, LDAF1, KRTAP19-4, GTPBP3, TMEM89, PI3, NUCB1, TEX264, AICDA, DYNLL1, FAM187B, ZNF142, ACER2, ZNF727, TMEM72, CALHM5, ABCC5, PRDM10, DGKI, SPRED3, BRD8, DPPA5, OR4D9, WASF1, ISLR2,
PHC1, RNF123, SLC10A2, SLC14A2, INKA1, DNAH9, OR8U3, LOC256374, GSDMB, FAM153A, OR52H1, AP4E1, NFS1, CFAP97, DIDO1, CORO1B, ST7, DNAAF9, RAB5B, TTC9C, TRIM60, NFKBIL1, RGPD8, AVPR1A, SLC35G4,
USP6NL, MEGF9, SERPINA4, DCUN1D3, ZFYVE1, OR52B4, FMR1NB, ARFGEF3, CRY2, GOLGA8IP, MCTS1, HDLBP, MORN3, KRT8, PCDHGB6, CYRIA, PFDN4, AFTPH, PGAP2, HIGD1C, LINC01548, TMC2, B3GALT2, MRPL40, FRK,
ABCC10, GATB, RPLP2, CUL3, TBKBP1, CRYGN, MRPL49, EPOR, CD5, ZCCHC7, MYLIP, KLHL29, NCR3, PPP1R27, USP32P1, ADPRHL1, AMER3, DNM3, FGF18, TUBGCP6, ZMYND8, MAGEB16, ARL17A, CNKSR1, TTC33,
RS1, LRRC37A6P, G6PC1, VRK2, GLE1, BBS12, JPH4, ZNF341, FSIP2, PDCL2, TTC27, OR7D4, OR6C65, SNX16, CCT2, SLC28A1, ZBTB37, DST, OR2T27, TANC2, DPY19L3, SNHG7, FAM13C, ART4, FOXJ3,
KIAA0087, MGAT1, EEF1A1, POLG2, ABRA, POU2AF2, SCTR, TEX44, RPL7, EIF3B, SH3BP1, PDE6G, SORCS2, PIWIL3, BCL7A, CNOT10, TMEM38B, RPAP2, GZMH, CCDC171, FIBCD1, URGCP, ZFP82, HOXB9, SEC31A,
TP53TG3, EML1, MTMR4, GRPR, TRIM13, TTL, RPL27, NAA15, SSBP2, MUSK, IL22RA1, ZNF10, RRN3P1, LINC01140, FAM153B, ZNF324, ARMCX2, FCHO2, LINC00313, C1orf210, TRNAU1AP, TBX10, ZKSCAN5, COPS7B, CDC40,
SPPL3, KERA, NAP1L4, MLX, MYBPHL, SLC5A8, SPATA42, VPS11, OR10H1, SLN, QTRT1, IHO1, EXOSC4, LRRTM4, TMEM51-AS1, ZNF775, HOXC11, SERBP1, ARHGAP20, PLXNA1, PCDHB18P, NAXD, CERCAM, RPS29, LOC100127886,
MAJIN, PRDM7, LIMD1, PRCC, KLRG1, CSTL1, ULK4, LINC01465, GK5, RANBP17, CRLF2, CSN1S1, METTL3, PTDSS1, PSMA6, IQCB1, DHX37, ZNF385B, RPS6KL1, RAX2, NAAA, OR3A2, CCDC32, ZNF346, ABCE1,
SYK, ADGRB2, LOC100133315, SPIN2A, LINC00652, CLN3, FBXO33, ZNF596, SLC26A4-AS1, RYR1, THEM6, LGALSL, UFM1, SETDB1, SYT5, MOSMO, SLC25A34, LRRC49, ELMOD3, INTS15, NSMAF, STKLD1, SCG3, SOWAHB, SSBP3,
SNX32, CREB3L3, MAML3, THAP7-AS1, GARIN2, KCNQ1OT1, TNNT3, ZNF414, PIGH, DCAF8L1, MYH13, PCK2, CPA6, SENP3, SH3BP2, DKFZP586I1420, RB1CC1, RBPJL, OR2AK2, PTBP2, TIGD5, MBD4, CD8A, TSHZ3, PTGR2,
SMAD2, EXOC3L4, FAM171A2, OR2A2, THEMIS2, PVR, LOC728743, NR2C2AP, ANKRD18DP, RPSA, MIA3, ZNF202, ADAM32, FANCC, LCE5A, QTGAL, SPAST, CROCCP3, STARD7-AS1, ATP5MJ, WHR1B, PCDHGC3, CCT8, FAM90A12, CLEC12A,
TIMM29, ANAPC1P1, SMPD5, DGKK, MSANTD4, LINGO4, COX4I2, ZNF573, NRL, FTO, SLC13A2, SRPRB, DIMT1, LMTK3, RUSC1-AS1, LOC100147773, TSKU, SCD5, CXorf65, TRAF4, HIF3A, HIPK2, SCAND1, MIEF2, RALGPS1,
KBTBD11, UPK3B, ZNF446, KLHL11, GPRIN3, BRDT, VTA1, TFAP2E, MTERF1, GFOD2, PHF3, SGMS1, SH3GL2, DRD3, TSPO, LOC100129616, GGA3, IRF8, KLK14, TPTE2P1, NR4A3, AGAP1, CLNK, OSBPL11, LY6E,
FAM186B, CYLC1, NKX2-1, SLC29A4P1, TMED3, ZNF2, PTP4A1, OR5M8, HOXB6, RPL15, NFAM1, ZFP91, BEX3, SMG7, PCDHGA7, TMEM161B, SPANXN2, LALBA, ATP13A3, NFE2L3, CYP21A2, LOC100130093, NAA11, TTC23L, CRHR2,
DHH, KNOP1, MTHFD1L, NRAP, POGZ, FOXK1, NIN, TEX10, ZNF160, PRRT2, FBXO44, OVGP1, LRCH1, KLF11, CTDP1, SLC17A9, LRRC63, ICAM4, RABEP1, SEC24C, LIMD2, IL36R, SIRAL1, TSNARE1, ANKRD44,
LINC01191, ATXN7, SLC26A4, KYAT1, LINC00602, IRGM, RNF19A, ZNF177, ABHD10, NXF3, CALN1, TUBB2B, ZNF415, FBXO31, EFCAB7, SWT1, BICDL2, SLC45A4, SLC7A6, LOXL3, XPO5, HDAC9, PALM, SLC6A17, SPRR2G,
RNGTT, WASL, PDAP1, PHAF1, C8A, CES4A, TAF7, ZFP28, CALM2, NBPF7P, RBBP4, PPP1R18, OR2A14, EFCAB5, CSAG3, TXNDC2, ZNF718, CLDN3, OR10G9, LOC100288315, THEMIS, NUDCD1, RPIA, WDR33, SLC27A4,
MCHR2, SOX15, SYT14, MAFG-AS1, LOC90784, GNB1L, RNASE2CP, SAMTOR, SNHG12, FBXW10, RIN3, OR52B6, HECTD2, DISP2, LOC338620, EIF4A2, SPEM2, KLF16, ALG10, TAS2R30, ANKRD16, KLHL32, TNFAIP8, ALG3, TMC5,
CALCR, ZBED2, ALKBH2, MRPS35, FBXO28, ADIPOQ, DOHH, AHR, KATNB1, ST3GAL1, KCNJ14, RAD9A, ARHGAP15, GGA2, ACTL8, CTDNEP1, ZG16, PDIK1L, TNNC1, NAB2, SLC17A7, TTLL1, TGIF2LY, SPSB3, PPP1R11,
TIFAB, TMEM214, CIMAP1A, ARMCX5, PTCH2, RANBP9, PAN3, CELA2B, NUFIP1, JAKMIP2, CALM1, ZDHHC12, SUN1, TMSB4XP8, LINC01116, BBC3, PUS7L, SERHL, ZNHIT2, ADAM11, DNAJB3P, PHOSPHO2, ZNF814, ZFP1, TUT1,
NOVA2, PRKACB, TMPRSS11E, ZNF304, ZNF876P, ZNF431, MYH2, CPSF2, NAP1L6P, SLC25A30, UCK2, PKD1P1, QTMAN, NIF3L1, C9orf85, RNASEK, MVB12B, FNDC8, GPR22, SEPTIN4, SPOCD1, CTU2, SLAIN2, PCP2, MAD2L1BP,
LGALS9B, DRC2, DSPP, HNRNPLL, CACNB3, LYRM1, SMG5, PLEKHN1, ERO1A, ANKRD39, DCTPP1, LINC00442, MGLL, SUN3, RUNX1T1, TOMM34, HRH2, ANKZF1, KRT33B, WDR59, IL34, IL4I1, CLDN12, ZNF70, EXOC1,
HIF1A, HOXA9, KCNT2, IGFBP2, MARS2, IKBKG, DCC, GEMIN8, SACK1B, JPH1, PRR7, LRRC74B, WDFY1, SS18L1, ZNF616, LTB4R, NUMB, SPACA1, FEZF2, CABP1, ZNRF2, KIR2DL1, TSPAN32, SLC2A6, YIPF2,
LIN54, VIPAS39, VPS50, ACVR1B, PODXL2, SEC24D, FURIN, OCRL, REP15, SOAT2, SERPINB10, CD24, HSF2, GRINA, LOC339803, SPIN2B, PAM16, ZSCAN26, MBLAC1, SLC19A4P, PPM1M, PHACTR1, AP1S1, BTNL2, RNPS1,
ANKRD20A9P, KIFC2, MAST3, S1PR3, CASS4, UCA1, XPR1, KCNK16, TAB1, GSS, NOL12, DNAJC17, HEYL, RGSL1, ADGRF1, UBA6, PRELID3A, DHX36, AMDHD2, MAGEA12, PRSS47P, SRMS, OXSM, SLFN14, PRKACG,
ARPP19, LOC442517, ATIC, ING4, COL14A1, RALGAPB, WFDC10A, C8orf58, TGM6, FPR2, PDZD2, KLHL30, COQ4, LOC100507530, RTL4, TMEM150C, FIGLA, ESX1, SLC6A3, CHRNB2, ACTL10, TMEM240, SSC4D, TMEM69, PSTK,
CXXC1, KPNA5, RPUSD3, CBLL1, RTCA, B4GALT3, CDH3, TRIM77, ITIH1, ZNF45, SOCS7, LPL, AGXT2, KLF7, LOC729887, TMPRSS15, ZNRF4, ANKRD13D, TMCO2, RAB11B, DOC2A, WNT7B, DKKL1, HOXB7, EXOSC5,
SYS1, MTMR14, FOXP2, COPA, KIAA1586, UBE2D1, LOC646513, FSTL3, TRIM16L, LOC100289350, MIAT, ARHGAP44, GOLGA8EP, CACNG4, ZBTB17, ZNF235, SNAPC2, ZBTB48, PIBF1, OR51M1, C10orf88, PCSK9, RABL6, INTS12, PQBP1,
FAM8A1, STAB2, RANBP6, ETFBKMT, LHX3, PDS5B, ZFYVE19, ACTR2, CEP170P1, AJM1, DNASE1, LRPPRC, ARRB2, BTBD2, LOC100129831, CSKMT, RPS16, KLHDC10, FAT2, RBM19, ZNF32, FLRT2, RAB33A, KLK11, PRKAB1,
LOC100132249, UXS1, OTOA, NRBP2, FAM218A, ETV1, ZMYND19, GRIK3, LOC202181, PDP1, SIGIRR, OR4X2, MAP10, FRAT2, KBTBD3, CD300LD-AS1, PARD6A, SIRT4, ABCC12, GGTLC1, OR5K4, SRGAP3, YY1AP1, SERPINB2, KLKB1,
NOP2, ATRN, OR11H6, BCAS3, ABL2, RPL35, ZNF567, CXorf58, ANP32A-IT1, MICAL2, F2RL1, FAM184B, TSC2, OVCA2, ZC3H10, RSPH6A, MET, HCCAT5, GPR19, EHMT2, NUP93, C2CD3, FBXL8, MUC12, FOXR1,
MECP2, RPLP0, TAS2R60, ANAPC5, ABHD6, ZKSCAN8, PRECSIT, FAN1

Low expression (605):
HLA-A EFNA4 GBP4 EEF2K GBE1 CYP7B1 LAMC1 HLA-C LTBR DUSP16 CRYAA SQOR GCNT2 HSP90B1 HLA-B HLA-L NACC2 YES1 HLA-F TMEM243 PCCA TPST1 POFUT4 OR52N2 SHE
MACROH2A1 PLCE1 LEPROT MFSD11 ABHD15 HLA-K ENTREP1 COL9A1 HLA-G ALDH6A1 CMC4 CYP20A1 ADORA2B SAT1 TRAM2-AS1 ARID5B RDH10 TEK COX4I1 FOS HLA-E EPCIP LRRN1 OR52E2 RRBP1
OMA1 FAM168B ORMDL3 HLA-J TMEM86B KCNA5 HHAT CDC14B ARHGAP31 LMO2 C2CD4B HSPA5 ABCB10 FGF2 HMGN5 SUGT1 ANXA5 RIN1 PLAT TICRR PARP9 NET1 TMEM238 CYBRD1 ETFA
PRDM16-DT PALLD CCNT1 POMZP3 ZIC2 PRH2 TAF13 LMCD1 TIMCCP1 KRT1 LMO1 ARMCX3 CTNNAL1 RTL5 DNAH11 BECN1 RALBP1 GDPD2 BEND7 CASP4 PLSCR4 EMILIN2 RANGRF MFSD2A GALP
SEM1 ACADM NFKBIB EFCAB14 JDP2 C4orf33 EGR1 BMPR1B NR3C2 ALDH9A1 PDE8A RLBP1 CTHRC1 LRRC17 MTARC2 SOX1 LGALS3 HERPUD1 LAMC3 TMEM100 TPD52L1 PHF19 SGPL1 MROH7 CA3
ENPP2 LOC442572 CCL21 APBB2 TP73 HRK DDX60 PRKDC BTN3A2 RXRA TSPAN15 SPTSSA ATF6 HAPLN1 LINC00588 RGL2 KRTAP19-1 TIMP3 STAT3 DHRS4 CEP120 CA13 DTX3L FLVCR1-DT IRF2
RUBCNL PIP5K1B CDC14C CTNNB1 ERMAP PGF NOM1 MDM4 GEM HSD17B8 TRIM47 EMP2 IL12A MICOS10 ERBIN KLRC1 TAPBPL ZBTB8B NMB KRABD5 LOC100128398 PDIA5 ADARB2 NBPF10 FILIP1L
RAB42 PTGFR TYMS SLC9D1 EPHB3 BDH2 CHODL COL4A5 POC1A SEC61G PROX1 PTX3 TIMCC SMAD6 ITSN2 RIN2 TFPI SOX21 FAM120A MAN1A1 PAMR1 EEIG1 MYO6 YIPF6 PARVA
NBPF8 WNT3 UBAP1L AURKA LOC643387 GJA1 RERGL RGS16 GRAP ADGRA2 NAA50 SLC2A3P1 NFE2L2 FN1 CDHR1 MSN SERPINB6 SLC2A8 GGACT ACSF2 PTGER4 WWC3 LINC01590 E2F2 TEX15
EFHD1 GFI1B PXDC1 GPX3 TCAF1 GPC5 GSTZ1 ECM1 GINS2 MOCS1 CD248 TAP1 GFAP LEPR DOCK6 PHAX MND1 LAMP5 CITED1 ARHGAP10 GPNMB RNF43 CWC15 SPRY1 BCHE
SIL1 PLAAT2 TLCD1 H19 GTF2H2B ELF1 SREK1 GRAMD2B PLAAT4 CALCRL CDK1 KIF2C DRAM1 SURF4 ARHGAP18 NFE2 KDELR2 PDCD4-AS1 DNMBP KRT10-AS1 SIRPA TMEM114 SLC25A13 H2AZ2 CKS1BP6
SSPN ACAD11 ARL4C EPB42 MCM3 RAD9B LOC100131294 SPAG5 POU4F1 CCNE2 FBXL7 MTHFS LRIG1 CARINH CLEC2B IGFBP4 DENND1C DNAJC5 LPP ASL ANKRD9 PTPRS ADGRA1 CLEC18B COLEC11
LPAR1 HMGB2 DZIP1 SLC16A6 FGD5 DTWD2 TRIM64B EML3 RDH12 IL6ST PTH2R HUS1 KRT10 SLC35A2 CENPM CHD1L SELENBP1 CDCA5 LOC442293 ACSF3 NCAPD3 XBP1 AOX1 HES1 RBPMS2
EYA2 DDIT4 SACK1D BRCA1 NUF2 GPX7 TCIM MINDY2 LOC100130691 ECM2 SPRED1 GLIS3-AS1 IFITM3 TSC1 ECSCR ANGPTL6 GCAT EHD2 RCN1 HAMP PTGDR2 LOC100287852 NOG ANO5 SLC25A15
OR7E156P NDUFA1 SUGT1P1 BUB1 TSPAN9 TSPAN3 LPAR4 SORD SLC4A4 CDH4 LINC02870 RAB13 FOXF2 AQP1 OR2T12 TSPAN6 FKBP9 ULK2 DHRS4L1 HBA1 ANP32BP1 UBE4B DUT HBA2 LCE2B
GBP3 GTSE1 CD9 NCAPG2 PLS1 GDAP1 INAVA ARHGEF26 SLFN11 ACSL6 CCNE1 OAF SLC25A37 MRPL57 VSIG10 IFT70B DDAH1 RASEF CHST14 MCAM DNAJC21 NOTCH1 BNC1 DPPA4 SUCLG2
ANP32B CDCA8 NFATC1 RAB27A IFIT1 CCDC47 RPS6KA6 FIRRM ALAS2 JKAMP GCH1 AGPAT3 NID1 LINC00312 C1QTNF3 PSMB8 TOP2A PRDM16 TRAK1 ARL4A PCLAF GHDC SSBP1 PRC1 CFH
CPT2 HEXA SNCAIP GMNN PBXIP1 ZNF227 VEGFB NDUFAF8 ATF1 HTR2A RBM41 ADSS1 TSR1 SLC18B1 HCG22 PTTG3P MTERF2 TADA1 COPB2 MELK LOC100131170 SLC12A2 ACSBG1 HMOX1 ZC3HAV1
RCCD1 PARD3B LURAP1L MEIS3P1 TBC1D5 FAF2 MRPS9 ASB13 MFN2 NDRG2 LOC149351 PPP1R13L PIMREG YBX3 P4HA1 EGR2 ZNF536 MRO E2F1 PLD5 SLCO1C1 ERCC6L2 CTAGE1 HELLS FABP5
ANKRD22 ZBED1 THEM4 ARHGAP36 ME1 UBE2C ASPM LOC100130938 APLP2 METTL21A RECQL5 PLCB4 PSTPIP2 C1R EIF1AY ZWINT PURA GDF3 RASSF4 SLC7A11 GJB2 HINT3 CHEK2P2 PTBP1 MOV10
OAS3 IDE ELN LOC100133091 ACSS3 FAS NR2C1 GNG12 CARD8 ZBTB20 CLDN11 SLC16A6P1 RASL11A UBR5 SPECC1 AP3B1 DTNA RBP1 ZNF660 PIGM OR7E36P SCAF11 SLC6A12 MMUT GNG11
PTTG1IP CEP104 LDLRAP1 MAP3K1 SLC13A5 FGL2 TP53I13 KIF23 CCDC134 APEX2 MERTK PGA3 EEPD1 ADAMTS1 PHKB PGM1 SEMA5B SMA4 ALDH7A1 ALDH2 NFKB1 MMD2 SDHCP2 GINS3 NDC80
TMEM51 FANCB B4GALT4 PF4 C15orf62 ATP5PO HSD11B1 HBB IL1RN RWDD1 GNA12 FANK1 COPZ2 ITGAE TRIB2 KIF4A MSH4 PDLIM3 H3C8 NOTCH4 DMRTC1 BTG1 CBL PKMYT1 SCN4A
CRIPTO C2orf72 RFTN2 GALNT7 FAT1 SOX9 KIFBP WFDC3 AHCYL2 NLGN4Y RRM2 ANXA3 REEP4 PRKCQ-AS1 ABHD3 VIPR2 RECQL4 RAMP1 LAIR1 CASTOR1 DPY19L1 ITGB7 B4GALNT2 SPEN-AS1 ZNF275
CRYL1 CYTH3 CDKN2B KIF15 RAB12
